# galactosylxylosylprotein 3-beta-galactosyltransferase activity

Organism: Sus scrofa
Source: Gene Ontology annotations
Aspect: molecular function
Evidence codes: IBA biological aspect of ancestor; IEA electronic annotation

Catalysis of the reaction: 4-beta-D-galactosyl-O-beta-D-xylosylprotein + UDP-galactose = 3-beta-D-galactosyl-4-beta-D-galactosyl-O-beta-D-xylosylprotein + UDP.

Genes annotated directly (1):
- B3GALT6 (beta-1,3-galactosyltransferase 6): enables, IEA; IBA

Identifier: GO:0047220
Parent terms: is a UDP-galactosyltransferase activity; is a catalytic activity, acting on a glycoprotein
